Organism: Homo sapiens
Source: Harmonizome dataset CCLE Cell Line Gene Expression Profiles
Set type: cell line
Association: gene-cell line associations by differential expression of gene across cell lines
Measurement: gene expression by microarray

High expression (436):
DCLRE1A, IPO5, NCKAP1L, AKAP7, ALKBH2, FAM43B, PGM2L1, CDKL2, OR2S2, ACTN2, SLCO5A1, GDF10, KLHL17, C6, PDSS1, MDFI, AK7, TIMM13, GCGR, JAKMIP2, TGS1, ADRB1, LMX1A, IFNA10, KASH5,
MAPT, NXPH2, H4C7, ERVV-1, JAK1, INTS8, SKA3, ZDHHC21, PCDH11X, MFAP4, AP4B1, CHCHD7, NRDC, NPW, PSMB1, ADRA1D, LINC00612, PABPC1L2B, HEATR1, STMN4, SYNPR, ESRRB, PHOSPHO1, EGFLAM, KMO,
STARD13, DSCC1, LOC100287896, DCLRE1B, FARSB, SLC5A6, PDCD2, NBPF3, HOXD13, SOX6, IRAG1-AS1, ADRB3, MRPL18, GRP, MROH9, KDSR, ADGRA1, XGY2, PLAG1, STH, SUGT1, MRPL13, MACROH2A2, TRAV12-2, DCHS2,
OR12D2, SHISA6, PPP1R1A, SLX9, TFDP3, MTBP, LOC100506331, OSTCP1, RCOR1, PIWIL2, SCGB3A2, ATP5ME, DLG2, UTP11, ACAT2, PCDH8, HS3ST4, MRI1, CYP4F22, SLC35F3, CAPZA3, CTCFL, ANKRD26P3, TYW2, NUDCD1,
UBE3D, YPEL5, ACTL7B, TCP10L, FREM1, RAX, NDUFA6, RBM45, NEFH, PAX7, LOXHD1, RBM11, SERTM1, LTV1, POU3F1, CLVS2, CTXN3, PKP1, KAAG1, PCDHAC1, TFB1M, PTGER3, LDB2, TRAV5, LRFN5,
PLA2G3, LOC100128239, ADO, USP26, NDUFB9, LINGO1, LIPI, FRMD7, DAB1, SLC17A7, NPY1R, CSN2, L3MBTL3, TBX4, TRMT9B, PWP1, TRAV6, ZC3H13, FDX1, RNF4, CDR1, RFXAP, HMGCR, LRRC10B, TMEM242,
PGLYRP2, CER1, FLJ32955, TSPEAR, FOXR1, BOD1L2, SSBP4, DKK2, PAX1, CSPG5, MASP2, EGR2, CYP26B1, NOP9, MRGPRX2, POMC, CLEC4M, HOXB13, PRAC1, SH3GL3, ZIC5, WDFY2, CDC40, NOC2L, SOX18,
CCT2, INTS12, BRS3, NUP35, METTL3, FCGRT, TAAR2, VASH1, GNA14, LLPH, GTF3C3, MAPT-AS1, LOC284600, EIF2B5, ESD, SV2B, PADI2, CAPRIN1, OSGEPL1, USP39, SCN2B, HMCN1, TRPM4, RBM46, GLG1,
NR0B1, UTP18, VRK1, KPLCE, RAC3, MRPS7, ENPEP, SLAIN1, HCN2, LOC100129476, UTS2B, POLR3H, FAM174C, KRT25, CDC45, SQLE, KCNE4, ITM2A, ISM2, DNAJC12, SLC29A2, LONRF1, ADGRG2, SAP18, USP27X,
PRAC2, HSPH1, ZNF704, ROBO2, PHF10, PSMD1, LOC100506870, SLC16A11, NRN1, RABL6, OR2L1P, RNF141, DNAJC8, TARBP2, FGF14-IT1, LOC100505841, WDR77, RXFP2, CCDC137, SPMIP3, MRPS28, EIF2B3, OR8G1, HOXD3, UMOD,
CDC34, MCHR2, DCAF12L2, PSMD14, MCHR1, DYNC2H1, MAPK4, LOC285847, KPNA3, SMC1B, DBP, ZNF593, TRMT1, STEAP1, EEF1E1, QRFPR, UQCC6, NDUFAF6, KCNE3, NKPD1, SLC5A5, SERPINA2, OR10C1, KCNN1, MCEMP1,
TEX35, LIN7A, OLFM3, COL21A1, NOLC1, LRATD2, SLC30A3, CDH8, SNHG3, TET1, DCST2, HGFAC, CLDN5, MSANTD1, CRIPAK, HOOK1, CDADC1, NPY5R, CAMK2A, SYNDIG1, EME1, IQCF1, SCNN1G, TRIAP1, IGF2BP1,
LOC100505811, TRMU, ADAM18, PTPN5, CHRNA2, HOXC12, ATP5MJ, PDE1A, C8B, TMEFF2, NTNG1, OR5J2, ZNF584, HAP1, PPBPP2, MCAT, CDH12, NPTXR, LIPJ, GOT1L1, NOL11, FH, TRAV24, KHK, CPNE4,
TEDC2, TAF2, PRPH, FTSJ3, MRPL57, GC, RNF139, FAM184B, TMEM70, MRPL12, CHIA, DNAJB8-AS1, ATP8B5P, ARX, XG, GAS1, NPM3, WDR4, FHL3, PEBP4, ZNF852, CNMD, RPF2, KLRD1, PPAN,
JPH1, MPHOSPH10, DRG1, FAM9A, MTFR1, INTS6, AMELY, ALPL, SAG, NR2E1, C7, ITGB2, DOHH, ARL16, ADGRG4, ATP5MC1, TRIM37, USPL1, RFC5, CAD, CLSTN2, WFIKKN2, NAB2, TAGAP, LOC401134,
SMIM21, CDKN2A-AS1, SAGE1, CBX2, NELL2, BCCIP, DGKG, ADSL, EWSAT1, PCDHGC3, SCP2D1, NDST4, ARMCX5-GPRASP2, NUP43, LSM10, NOSIP, NUDT10, SF3B5, CCDC138, PRR3, GNG13, PUS1, CALCB, POLR2E, LOC149373,
GALM, TEX15, XPO4, LY6G6E, SPHKAP, CA14, ZP2, BHLHE22, MRPS23, SRSF7, SDHB, LUC7L, NUFIP1, SLC18A3, PRKCB, AHSG, LOC100507520, SPP2, PRKAG3, NPFFR1, ATAD3B, DEAF1, GYG2, APCDD1, RAP1GAP,
CCDC106, NUDT5, HYAL6P, KBTBD6, CCDC171, ASGR1, FOXD3, SLC25A17, GPATCH3, P2RY1, CFAP47

Low expression (104):
HCRTR2, SEC24A, PKD2L2, MXD1, UBE2B, DMXL1, AACS, WIPF2, TAS2R39, FEM1C, GADD45G, ASZ1, GIMAP4, NR1D2, ZNF646, ERAP1, CPD, RMST, DTX3L, LILRB5, SAMD9, ADAMTS9-AS1, EFR3A, HDAC7, NBR1,
ATXN2, PSORS1C1, CATSPERB, TEX12, IFI30, ZNF600, LOC284632, IRF2, PARP14, TMUB2, ZNF585B, GLTP, HECW1, KDM5C, HOXA2, CYLD, CD72, HEBP2, CEP170B, TMED7, LOC100272217, RETREG3, NLK, ZSCAN16, DEFB127,
EQTN, CASC3, DLGAP4, DERL1, ST20-AS1, ATP8B3, TNS3, MAP3K14, SUSD6, WNK1, CDC50A, HIVEP2, PRKCD, ZNF835, CREBRF, MMD, TSC22D2, SKIL, STYXL1, PNRC1, B3GNT2, NFKBIZ, MCCC2, UBE3B, OR2M4,
ATXN7, IFT20, LYRM1, FLII, SDF2, IGSF21, SEMA4B, AIG1, TGFBR1, TRPV1, LRP10, BECN1, TRARG1, PPDPFL, MMP12, SAT1, PARP9, NRK, FLOT2, GOSR1, SHFL, FLT3LG, ACE2, BRAP, PARP12,
GOLPH3, VAMP5, MED13L, FBXL20

Gene list: TC71
